Gene class: Neuropeptide
Species: Homo sapiens
Database: Human Protein Atlas

Genes (20):
- CARTPT (CART prepropeptide)
- HCRT (hypocretin neuropeptide precursor)
- NMS (neuromedin S)
- NMU (neuromedin U)
- NPB (neuropeptide B)
- NPFF (neuropeptide FF-amide peptide precursor)
- NPS (neuropeptide S)
- NPVF (neuropeptide VF precursor)
- NPW (neuropeptide W)
- NPY (neuropeptide Y)
- PCSK1N (proprotein convertase subtilisin/kexin type 1 inhibitor)
- PDYN (prodynorphin)
- PENK (proenkephalin)
- PNOC (prepronociceptin)
- PROK2 (prokineticin 2)
- PTH2 (parathyroid hormone 2)
- QRFP (pyroglutamylated RFamide peptide)
- SCG5 (secretogranin V)
- TAC1 (tachykinin precursor 1)
- TAC3 (tachykinin precursor 3)
